Gene list: CSA complex
Species: Homo sapiens
Database: Harmonizome dataset CORUM Protein Complexes
Link: http://mips.helmholtz-muenchen.de/genre/proj/corum/complexdetails.html?id=727
Set type: protein complex
Association: protein-protein complex associations from curated complexes
Measurement: association by literature curation

Genes (11):
- ERCC8 (ERCC excision repair 8, CSA ubiquitin ligase complex subunit)
- COPS3 (COP9 signalosome subunit 3)
- CUL4A (cullin 4A)
- COPS2 (COP9 signalosome subunit 2)
- COPS8 (COP9 signalosome subunit 8)
- RBX1 (ring-box 1)
- COPS4 (COP9 signalosome subunit 4)
- DDB1 (damage specific DNA binding protein 1)
- COPS5 (COP9 signalosome subunit 5)
- COPS6 (COP9 signalosome subunit 6)
- GPS1 (G protein pathway suppressor 1)
